Organism: Mus musculus
Source: miEAA, miRTarBase mature

microRNAs (3):
mmu-miR-344d-3p mmu-miR-344e-3p mmu-miR-410-3p

microRNA set: Nckap5l
